Organism: Homo sapiens
Source: Human Phenotype Ontology gene annotations

Genes with this phenotype in their diseases (1):
- CD81 (CD81 molecule): immunodeficiency, common variable, 6 (OMIM:613496, 1/1)

Phenotype: Mesangial Immune complex deposition
Extracellular meangial accumulation of finely granular material corresponding to immunoglobulin and/or complement by immunofluorescence/immunohistochemistry; most typically electron-dense although this may decrease with resorption of the deposit.
Identifier: HP:0033295
Parent terms: is a Abnormal glomerular mesangium morphology
